microRNA set: Cardiomyopathy, Hypertrophic
Species: Homo sapiens
Database: miEAA, HMDD precursor

microRNAs (47):
- hsa-mir-208b
- hsa-mir-24-2
- hsa-mir-208a
- hsa-mir-184
- hsa-mir-145
- hsa-mir-30a
- hsa-mir-34b
- hsa-mir-181b-1
- hsa-mir-24-1
- hsa-mir-1-2
- hsa-mir-367
- hsa-mir-125b-2
- hsa-mir-9-1
- hsa-mir-10b
- hsa-mir-195
- hsa-mir-23a
- hsa-mir-199a-2
- hsa-mir-125b-1
- hsa-mir-204
- hsa-mir-214
- hsa-mir-181b-2
- hsa-mir-9-3
- hsa-mir-150
- hsa-mir-1-1
- hsa-mir-505
- hsa-mir-34a
- hsa-mir-21
- hsa-mir-29a
- hsa-mir-497
- hsa-mir-143
- hsa-mir-192
- hsa-mir-383
- hsa-mir-199b
- hsa-mir-27b
- hsa-mir-9-2
- hsa-mir-106a
- hsa-mir-133a-1
- hsa-mir-199a-1
- hsa-mir-133a-2
- hsa-mir-371a
- hsa-mir-181a-2
- hsa-mir-222
- hsa-mir-29c
- hsa-mir-23b
- hsa-mir-96
- hsa-mir-10a
- hsa-mir-708
